Set: MP_ABNORMAL_NECK_MORPHOLOGY
Species: Mus musculus
Database: MSigDB 2026.2.Mm, Mammalian Phenotype Ontology
Description: any structural anomaly of the part of body by which the head is connected to the trunk extending from the base of the cranium to the top of the shoulders
Exact source: MP:0012719

Members (22):
- Adam17 (a disintegrin and metallopeptidase domain 17)
- Akap13 (A kinase anchor protein 13)
- Casz1 (castor zinc finger 1)
- Cdk13 (cyclin dependent kinase 13)
- Cilk1 (ciliogenesis associated kinase 1)
- Dmd (dystrophin, muscular dystrophy)
- Dsg3 (desmoglein 3)
- Edn1 (endothelin 1)
- Foxc1 (forkhead box C1)
- Gli3 (GLI-Kruppel family member GLI3)
- Gtf2ird1 (general transcription factor II I repeat domain-containing 1)
- Hoxa3 (homeobox A3)
- Ift122 (intraflagellar transport 122)
- Mbd4 (methyl-CpG binding domain protein 4)
- Mymx (myomixer, myoblast fusion factor)
- Myog (myogenin)
- Nprl3 (nitrogen permease regulator-like 3)
- Sall3 (spalt like transcription factor 3)
- Sox2 (SRY (sex determining region Y)-box 2)
- Svep1 (sushi, von Willebrand factor type A, EGF and pentraxin domain containing 1)
- Tbx1 (T-box 1)
- Tshz1 (teashirt zinc finger family member 1)
